# SMG1 (SMG1 nonsense mediated mRNA decay associated PI3K related kinase)

Organism: Homo sapiens
Source: KEA3, Cheng.PPI library
Content: binding partners compiled by Cheng and colleagues

Interacting proteins (13):
CDH5 SMAD9 TTI1 UPF3A PRKCI UPF2 PABPC1 UPF1 EIF4A2 ELAVL1 SMG5 TELO2 SNAPIN
